Organism: Pseudomonas aeruginosa PAO1
Source: Gene Ontology annotations
Aspect: biological process
Evidence codes: IBA biological aspect of ancestor; IEA electronic annotation

Genes annotated directly (3):
- ntrC (two-component response regulator NtrC): involved in, IEA
- glnD (bifunctional uridylyltransferase/uridylyl-removing protein): involved in, IEA
- glnK: involved in, IEA; IBA

GO term: regulation of nitrogen utilization
Any process that modulates the frequency, rate or extent of nitrogen utilization.
Identifier: GO:0006808
Parent terms: is a regulation of response to nutrient levels
Regulates: regulates nitrogen utilization
